Organism: Homo sapiens
Source: Harmonizome dataset DGIdb Drug Targets 2026
Set type: drug
Association: protein-drug associations by data aggregation and curation
Measurement: association by data aggregation

Genes (12):
TCIM, CALR, CCL21, ITGA2B, AGT, ANPEP, MDM2, FCGR3B, FGF2, FCGR3A, GLS, PIK3CA

Gene set: ANGIOGENESIS INHIBITOR
Link: https://dgidb.org/results?searchType=drug&searchTerms=ANGIOGENESIS INHIBITOR
